Clostridium acetobutylicum: curated Gene Ontology annotations
Source: UniProt-GOA
Evidence codes: IDA direct assay

alcohol dehydrogenase (NAD+) activity (molecular function, GO:0004022)
- adhE2 (Aldehyde-alcohol dehydrogenase): enables, IDA PMID:11790753

aldehyde dehydrogenase (NAD+) activity (molecular function, GO:0004029)
- adhE2: enables, IDA PMID:11790753

1-butanol biosynthetic process (biological process, GO:0071271)
- adhE2: involved in, IDA PMID:11790753
